# Taf2 (TATA-box binding protein associated factor 2) (part 3 of 3)

Organism: Mus musculus
Source: TFLink, small- and large-scale evidence

Targets, continued:
Rad9b, Ddx39b, Kbtbd2, Taf3, Cyfip1, Cdk8, Tfip11, Ndufs6, Hgs, Dusp11, Osbpl11, Gbx2, Timm8b, Prdm16, Zfp229, Npc1, Rab1b, Cflar, Naca, Trmt1l, 2010315B03Rik, Letm2, Katnip, Atxn10, Srrm1,
Cytip, Coro1b, Elovl5, Txndc12, Zfp638, Mtor, Ppp1r12c, Nnt, Atf7ip2, Klf3, Pcmtd1, Dnaaf19, Lemd2, Stxbp3, Zcchc9, Asl, Zc3h13, Zc3h4, Coro2a, Ficd, Ogdh, Fancm, Zfp511, Ugt1a6a, Iws1,
Tmbim1, Gm9776, Tmem87a, Urm1, Oaz1, Bcas3, Polg, Trafd1, Ddx10, Adgre5, Marchf3, Mark3, Stk17b, Tpm4, Ndufb5, Trub2, Sncaip, Cnn3, Dolpp1, Rmnd5b, Dpysl2, Itpkc, Lcor, Eml5, Spryd4,
Srpk1, Lmbr1, Gm20715, Fam193b, Dcun1d1, Cep152, Rpl34, Tiprl, Sin3b, Ksr1, Abhd17b, Pdrg1, Cacna1d, Zfp280d, Gnl2, Aasdh, Mcmbp, Ociad1, Acbd3, Pi4k2b, Tent5a, Itgb3bp, Zfp46, Cdiptos, Zfp639,
Tceanc2, Polb, Pfas, Asns, Dpm3, Pcdh17, Hycc1, Ppp1r16b, Cptp, Tcof1, Pbrm1, E2f7, Nucb1, Mbnl1, Golm2, Dnajc13, Sdf2l1, Lmo4, Igbp1, Suco, Mlycd, Nfyb, Bcor, Kmt5b, Rps6ka1,
C1qbp, Psph, Atp2c1, Phf21a, Colgalt1, Alg13, Acss2, Rnd3, Morf4l1, Med10, Rps6ka2, Ccm2, Rps3, Traf3ip3, Nol11, Cd320, Ifitm2, Ccdc191, S100a8, Tspo, Metap2, Etfb, Carf, Zfp868, Ggcx,
Nlrx1, Samd5, Atp5me, Zfp696, Zfp157, Dgkg, Phf12, Nrros, Rrp8, Lmbrd1, Haus2, Recql4, Kif3c, Ighg2c, Ndufs1, Plppr4, Mfsd12, Gosr1, Usp30, Rnf34, Cttn, Cenpv, Bud13, Trmt44, Eef1akmt1,
Mkrn1, Hycc2, Ccndbp1, Ccdc180, Ears2, Emc4, Relb, Tasp1, Gsr, Avl9, Vps29, Polr2c, Psma5, Eif4e, Caprin1, Dis3l2, Anxa11, Nubp2, Prdm10, Zfp280b, Icam2, Lrrc1, Slc25a22, Ddx27, P2rx3,
Ell2, Mycn, Znrf3, Eno1, Eif2b4, Tmem167b, Arl2bp, Cenpp, Tfeb, Napg, Vipas39, Etv6, Siah2, Dph7, Tmem203, Wdr77, Resf1, B3gat3, Gramd1a, Cntrl, Fcho2, Smcr8, Cenpf, Rab5b, Ppp4r2,
Rbm19, Ippk, Mrps18c, Mark1, Dennd1c, Gmfg, Aprt, Psmd9, Polk, Bcl2l13, Trmt112, Tmem59, Ndufb8, Cox17, Akt3, Pjvk, Pcbp1, Herc4, Zfp446, Bmx, Cyth1, Ndrg1, Selenow, Ppp2cb, Slit2,
Fbxl13, Sav1, Brox, St7, Eef1akmt4, Sun1, Smarcd2, Bmpr2, Lyplal1, Emc3, Sec24d, Coq9, Coq6, Otud4, Fhip2a, Papolg, Sppl2b, Hhex, Mtx3, Nsa2, Tstd2, Fgd4, Samm50, Rad21, Bola2,
Myo9b, Tecpr2, Tbc1d14, Fbl, F2r, Cnot10, Ctdp1, Kifc5b, Mdm2, Abl2, Elk4, Dnajc19, Acbd5, Ctsb, Eif2a, Zdhhc13, Pofut2, Saxo2, Zfand1, Stradb, Tgfbr1, Cdca8, Tnfrsf21, Cth, Hirip3,
Dtymk, Bola1, Slc25a28, Fbxo46, Rsbn1, Zfp784, Wdr36, St7l, Mmgt2, Dag1, Zbtb33, Cox7a2, Mtx1, Erp29, Calcrl, Cnppd1, Erfe, Itpk1, Atp13a3, Mrpl58, Dock1, Ntmt1, Actn1, Cyb5b, Dock9,
Psen2, Gpr132, Eif3b, Srp9, Hacd2, H2-T24, Rmc1, Sbno2, Tsnaxip1, Tmem39a, Kif11, Sdhaf3, Mmd, Fcnb, Nusap1, Tesk2, Psmc2, Med8, Zscan12, Phyh, Meis1, Oip5, Golt1b, Pdss2, Dkc1,
Acer2, Mapkapk2, Rnf6, Kcnn4, Bbs4, Txndc11, Sh3bp5, Dhodh, Gsk3b, Cox11, Api5, Ubald1, Ak6, Taf8, Taf13, Vpreb1a, Ark2c, Nat10, Slc30a7, Lamp2, Pheta1, Rplp2, Cd53, Slf2, Ap4m1,
Psmg2, Sh2b3, 9530068E07Rik, Rpusd4, Ppp2r5a, Tex14, Prpf4b, Abcc1, Rhobtb1, Cip2a, Mbnl3, Lrguk, Cntrob, Stard3nl, Depdc5, Nup35, Vps37b, Ier3ip1, Xrcc3, Klhdc10, Zfp518a, Atraid, Rock2, Rprd2, Mapk1ip1,
Zfp710, Usp39, Zfp207, Dock10, Gm10644, Rwdd2b, Galnt9, Ptafr, Il1r1, Ndufs2, Dcakd, Anxa2, Khdrbs1, Kif5b, Vldlr, Wdr76, Cln8, Cdk9, Pnkd, Zfp101, Trim35, Lnx2, Myg1, Ciao2b, Rpl39l,
Lrch4, Fam98b, Gpd2, Tomm22, Tgif2, Arfgap1, Erp44, Papola, Tgif1, Pdik1l, Fst, Ppp1r13l, Zfp449, Serpina3f, Usp14, Rab5a, Vapa, Knstrn, Banf1, Hspd1, Ppp1r7, Btk, Ppp3cb, Agfg1, Jam3,
Fars2, Zfp217, Snrpa, Meaf6, Atr, Tmed10, Aurkb, Coasy, Dnajb4, Dapk3, Spata13, Bnip1, Lrriq4, Capns1, Strn4, Cers5, Ran, Leo1, Lmln, Pir, Taf5l, Hnrnph1, Rbm10, Gng5, Prkacb,
Spry2, Plekhj1, Ints3, Ppp1r2, Tmem229b, Dipk2a, Ptpn22, D2hgdh, Naa20, Gmds, Rgs22, Mmp8, Gcnt1, Col4a2, Herpud1, Pomt2, Marchf5, Trav6-3, L1td1, Tnrc6c, Tmem177, Kif20a, Clec2i, Terf2ip, Mnt,
Mtbp, Ccr5, Lrpprc, Bltp3b, Zfp292, Cpne1, Junb, Srrd, Echdc1, Tpk1, Larp1b, Zswim5, Immp1l, Rif1, Spmip7, Serpine2, Zfp111, Swi5, Cks2, Ogfod1, Oas1c, Zfp933, Gfer, Gmip, Moap1,
Nicn1, Ephb6, Mccc2, Thbs4, H13, Coro7, Tollip, Rab12, Setdb2, Fbxw4, Idh1, Ddx25, Lcmt2, Rint1, Slc39a9, Tsnax, Syce2, Rgs2, Relt, Cndp2, Trp53inp1, Bcl7a, Gmeb1, Zbtb44, Brpf1,
Atp5f1d, Usp5, H2ac6, Eif3j1, Ripk1, Iffo1, Naip6, Eef1d, Tmem106b, Hdac4, Vav1, Mbnl2, Ubap2l, Psme3, Serac1, Vps51, Gabarap, Gins1, Lmf1, Mif, Lonrf1, Pcf11, Serp1, Cyb561a3, Ap3b1,
Tubb5, Nup50, Dpp9, Net1, Csrp2, BC025920, Mrpl19, Cpq, Btnl9, Zfp532, Psip1, Zpbp, Trim6, Arl6ip6, Cep104, Myo1g, Tra2b, Supt5, Clcn5, Fam50a, Ehd4, Dtx3, Ccdc88a, G3bp1, Ano10,
Zfp346, Sec63, Tdrd12, Hmox2, Dhx40, Tgfb1, Tnfrsf12a, Xrra1, Ssr2, Kbtbd12, Tsen54, Rps5, Suv39h1, Gm21992, Sgsm1, Strbp, Sptlc2, Stambp, Kansl1, Acad10, Slc50a1, Dcaf17, Ncoa4, Ppp1r9b, Rfng,
Dync2h1, Kcnab2, Hexim2, Eif1a, Rnf185, Dph6, Cd300lf, Zfp160, Zfp580, Fbxl17, Cdadc1, Abhd11, Mblac1, Tcirg1, Rnaset2a, Xpr1, Wars2, Ppm1d, Polr3c, Umps, Nop53, Polr1f, Itsn1, Rcc1l, Ankrd16,
Rpp30, H2bc21, Commd5, Ndufb6, Mtres1, Macf1, Aste1, Foxp1, Hint1, Mettl16, Jmjd8, Agfg2, Fh1, Rpl41, Evi2b, Atp6v0c, Ctcf, Pigt, Snrnp25, Wdr11, Qtrt1, Ogdhl, Pex6, Stx4a, Tlk2,
Tecr, Rce1, Pxmp2, Hax1, Tm2d2, Rad23a, Def8, Edf1, Gon7, Lrrc40, Zscan26, Haus8, Fbxl20, Mlh1, Slc25a30, Tmem222, Tbp, Eif3f, Golga5, Cep78, Exog, Ppp1r14b, Mzt1, Nxt1, Myl12a,
Trappc13, Slc29a3, Rpl26, Ccnd3, Akap8l, Gnptg, Tuba1b, Wdr75, Polr3k, Tacc1, Trmt2b, Fancl, Ccdc73, Tesmin, Xkr5, Tasor, Cdc14b, Fbxo33, Ip6k1, Sema4a, Dyrk1b, Sdf2, Slc31a1, Prune1, Lrch3,
Sec23b, Fdx2, Hbs1l, 2410002F23Rik, Fam219b, Ufd1, Pex7, Pccb, Tsga10, Qrich1, Cdkn2d, Ivl, Ddx51, Rnd1, Mtrf1l, Mtif2, Ak5, Tsfm, Snrpc, Akip1, Mrps18b, Oaz2, Psma1, Fermt3, Sgsm3,
Pik3r4, Eif4a3, Pgp, Mrpl41, Azin1, Pigq, H2ac7, H2aj, Gm20431, Slc25a26, Dnajc14, Thoc7, Rfx7, Uhmk1, Tmt1a, Hspa8, Atf4, Scn8a, Ssb, Traf6, Hk2, Lmnb1, Smarcal1, 4933430I17Rik, Eif4g1,
H3-3a, Eif4e2, Ankrd50, Ift54, Rnf167, Wdr5, Dennd1a, Nfkb1, Luc7l3, Pip4k2b, Lmf2, Mcm4, N4bp2l2, Gas7, Pomp, Mettl8, Kcnc1, Gatd3a, Mafb, Nipsnap2, Sirt4, Rars1, Dvl2, Ipmk, Tusc3,
Cirsr, Selenos, Chmp5, Bsg, Gpatch2l, Soat1, Herpud2, Dbil5, Cenatac, Ntan1, Polr2g, Ttk, Hpcal1, Ppil2, Cyhr1, Usp16, Mettl25b, C3ar1, Ppig, Hes1, Pan3, Ctsa, Rpl28, Ints5, Copg1,
C8g, Plscr1, Dlk1, Ldha, Ulk2, Cdin1, Calr, Aldh7a1, Ggt7, Pcnp, Ccar2, Dync1h1, Ckap5, Dnajb11, Tomm40, Nr0b1, Cnot6l, Chmp3, Cops5, Lage3, Gin1, Inpp5d, H2ac23, Ccdc18, Gm20708,
Card6, Txlna, Ubxn8, Qars1, Sys1, Vcpip1, Aagab, Snhg16, Mapk6, Nopchap1, Zbtb25, Slc25a51, Slc3a2, Rnase4, Stag2, Kcnq3, Taf12, Rnf10, Mettl1, Tmem117, Avpi1, Cdca4, Abca7, Prpf19, Mycbp2,
Zfp687, Zfp36l1, Rab35, Gclm, Zfp385b, Dyrk1a, Zfp706, Birc6, Mrpl1, Glrx3, Ilrun, Vta1, Ccng2, Ttc5, Phox2a, Smg9, Zbtb37, Rasl11b, Ntaq1, Trir, Ckap2l, Ctns, B3galt1, Slc25a12, Ccdc91,
Ube2j2, Ints7, Eif2b3, Ubl3, Tmem230, Slx4ip, Tmf1, Ston2, Wdr4, Imp3, Cct4, Nuf2, Iqgap2, Rnpep, Nol7, Kdm4a, Sbds, Ccdc92, Odf2l, Fbrsl1, Fbxo47, P2ry2, Oas1b, Srrm2, Rpl7a,
Snapc5, Tmx2, Pkd2l2, Mterf3, Inafm2, Chaf1b, Abhd15, Atp6v0e, Clcc1, Mrpl33, Snapc2, Ndc80, Fam111a, Emg1, Acadm, Mgst3, Septin3, Tmem179b, Nln, Upf2, Ints13, Bag6, Mcat, Zfp382, Rarg,
Slc31a2, Hspa9, Fbh1, Zfp609, Btbd7, Med21, Dmtf1, Sgms1, Pias4, Ifngr1, Ube2e1, Cdca2, Mrps21, Zbtb43, Picalm, Pcid2, Galk2, Nom1, Sgcb, Prpf38b, Huwe1, Sra1, Sod1, Arpp19, Mad2l1bp,
Slc43a3, R3hcc1, Itfg2, Trim37, Cox8a, Suclg1, Arid4a, Ndufa3, Tcerg1, Rabl3, Secisbp2, Ppp1r15a, Cep95, Tmem41a, Ndufaf5, Rad1, Ubc, Rpp38, Tet2, Rbbp6, Trappc11, Ccdc88c, Tdrd1, Casp3, Atrip,
Suv39h2, Plk1, Atp8a1, Mob1b, Mrps26, Depdc7, Coro1a, Arhgdig, Zfp758, Tnfaip8, Gm3739, Mad2l1, Selenot, Ccnb1, Ampd3, Tmed3, Zfp703, Pars2, Wasf2, Slc39a6, Tcf12, Ilf3, Cd52, Efhd2, Usp40,
Fus, Ccdc15, Eif3l, Pigo, Med17, Etnk1, Cstad, Lrriq3, Tmem217, Atad5, Mpzl1, Pcgf2, Map3k1, Mid1ip1, Nfe2l2, Pum3, Mrtfb, Kank2, Ube4a, Smg8, Zfp26, Bpnt2, Enkur, Fcgr2b, Pard6a,
Cab39, Dnajc27, Axin1, Nvl, Smc2, Sco2, Ndufa10, Mtmr7, Rnf17, Cited2, Clhc1, Galns, Rere, Lsm2, Phkb, Fam89b, Sugt1, Rwdd4a, Gtf2a1, Mcm8, Cbfb, Pstk, Mrpl13, Ubr3, BC049762,
Rnpc3, G430095P16Rik, Abcb8, St3gal3, Dph1, Endou, Specc1l, Cetn4, Trappc4, Zfp141, Nipal2, Nop58, Fbxo28, Rft1, Hilpda, Nuak2, Mthfd1l, Vps54, Bend5, Ercc6, Cabin1, Map2k1, Spice1, Cd2ap, Nme6,
Znhit1, Xpnpep1, Tnpo3, Dgat1, Abt1, Atpsckmt, Mrnip, Smchd1, Dcp1a, Thoc3, Ktn1, Trpc4ap, Ulk1, Ubiad1, Tmed2, Etfbkmt, Smad7, Zfp397, Adsl, Hint2, Mutyh, N4bp2, Klf4, Cd48, Snap23,
4930523C07Rik, Sema4d, Tpgs1, Fdxr, Fam161b, Ccna2, Myo1c, Wdr89, Rmnd1, Zfp64, Dstyk, Uap1l1, Chic2, Csta3, Pigh, Czib, Vars2, Mapre2, Zfp808, Rbms1, Apaf1, Pwwp3a, Ilk, Adipor1, Them4,
P4ha3, Peg3, Pex3, Bud23, Tdp2, Sh2b2, Emc8, Magoh, Skap2, Dclk2, Cog4, Trim13, Psmc4, Copz1, Dock3, Zmat5, Acbd6, Upf1, Atp5mk, Glipr1, CN725425, Galt, Zfp617, Mau2, Fgr,
Rxrb, Ssbp3, Arid1b, Sox5, Zfp119b, Klhdc4, Tdrd3, Chrna7, Trmt5, Zwilch, Atp10d, Trim36, Rps17, Cfap20, Sh2d5, Ptp4a2, Sem1, Zmat3, Slx1b, Mcfd2, Cd300lb, Cwc27, Ripk4, Mrps31, Ddias,
Cdyl, Maml3, Coa6, Mgat4b, Tent5c, Hspb6, Gpatch8, B3galt4, Or12j3, Klf11, Ebpl, Cnot3, Osbpl9, Pnrc1, Dnph1, Arl6ip5, Prc1, Zfp704, Phlda3, Chchd7, Bcorl1, Ylpm1, Gnl1, Tgs1, Zswim3,
Atp11c, 1500011B03Rik, Ninj1, Ctc1, Fam76b, Far1, Aebp2, Tnfsf12, Auh, Runx2, Cd180, Dbr1, Lactb2, Mrpl38, Rps9, Dynlt1, Usp8, Plxnb1, Csnk2b, Gfm2, Clic1, Mtch1, Cc2d1b, Rfesd, Serf1,
Rab43, Tssc4, Ppp1r3f, Cdc7, Senp8, Elmo2, Prpf18, Uqcc3, Psmd14, Rsrc2, Atg14, Rnf141, Gk, Cox16, Psmg1, Acot13, Med26, Irf3, Paip2, Rad17, Pbk, Usp1, Msn, Mrpl24, Ppp2r5d,
Tango6, Fasn, Fbxo9, Xbp1, Ndufaf8, Slc38a12, Scaf1, H2bc18, Sdk1, Bckdk, Sgk1, Suds3, Tap2, Ncbp1, Susd1, Kmt2d, Irak1, Wdr70, B4galt3, Ttc27, Slc35b1, Cpeb2, Pcgf5, Itgb5, Arxes1,
Pmpcb, Macroh2a1, Gm10699, Ints14, Snrpd2, Ddx19a, Hormad1, Rrp1, Lrrc24, Klhl35, Wbp2, Fbxw5, Eaf1, Zswim7, Fam171b, Ccar1, Fance, Timm50, Serinc5, Ndufa6, Mecr, Tmem220, Maged1, Hivep1, Kif2a,
Tmprss12, Elp6, Bche, Rcc2, Surf6, Afg1l, Zfp386, Smim45, Cox6a1, Cant1, Ndfip1, Bap1, Fancd2, Clybl, Syne2, Zkscan6, Slc25a40, Arhgef18, Arhgap35, Ddx47, Enpp4, Eif5a2, Exosc5, Apcdd1, Amd1,
Fkbp8, Mrpl32, Ap3m2, Zfand2a, H2ac4, Akap10, Engase, Btf3, Atp7b, Slc37a1, Ercc4, Polr2f, Supt3, Rbak, Rnf126, Use1, Nabp2, Hmgxb4, Hmbs, Usp53, Selenof, Fam13b, Dhrs3, Chsy1, Etf1,
Ppp4r1, H2ax, Tm7sf2, Ca13, Lpin1, Zscan29, Celsr3, Atp6v1c1, Bace1, Hmgcr, Trex1, Tmem258, Tnpo1, Wdfy1, Btg2, Fzr1, Rc3h1, Atad1, Dock8, Tle3, Stag3, Fbxo5, Fancb, Acad12, Cog6,
Zbtb21, Spsb4, Zfp275, Mrps33, Bnip3, Elp2, Ankrd17, Gtpbp6, Cfap61, Dbnl, Yes1, Fam193a, Adgrl3, Rhbdd2, Ctnnal1, Pex1, Tas1r1, Srf, Nploc4, Dlat, Foxk1, Rnf38, Noc3l, Trmt1, Dnhd1,
Rpl31, Dcun1d5, Zfp526, Calm1, Rita1, Fyco1, Ago3, Gad2, Isyna1, Uba1, Slc35a1, Zfp942, Bptf, Stx17, Phka1, Rps6kb1, Yars2, Sgip1, Gstz1, Wsb2, Slc4a2, Mrpl54, Tars1, Atp5f1c, Bambi,
H6pd, Sir2l1, Nfyc, Ctss, Plpp1, Zfp770, Gm2974, Gm29609, Arid2, Plec, Fpgt, Ms4a3, Faf1, Lnpep, Magel2, Tpd52l2, Ppp1r35, Abcb6, Frs2, Matr3, Hmgb2, Scamp5, Mkks, Dpy19l3, Frg1,
Erc2, Taf15, Tmem116, Fut8, Smyd5, Mvd, Rnf14, Gm3625, Ptbp3, Coa8, Mterf4, Prkag1, Ikbkb, Zfp37, Hira, Hmmr, Npat, Zc3hc1, Pcsk7, Snupn, Mrps16, Itch, Chordc1, Proser3, Vdac1,
Nlk, Otud7b, Zfp11, Mrpl51, Sap30l, Atg4d, Scarb1, Zfp263, Ptpn14, Trappc6b, Prps2, Fzd6, Pdap1, Pcyt2, Cmpk1, Psmb8, Fam187b, Comt, Dennd10, Trav13-5, Pdcd11, Ciart, Alg10, Rps26, Ap4e1,
Gtf3c6, Polr3g, Znrd2, Rassf1, Bcl7c, Nbeal2, Atp1a3, Adgre1, Fkbp1a, Ankmy2, Dnajc2, Sumf1, Tdp1, Pdia6, F8a, Mpnd, Nup42, Exosc10, Dusp5, Smarce1, Mrm2, Pwwp2a, Gadd45g, Irf2, Cgas,
Zfp652, Enc1, Rsrc1, Pet117, Ptch2, Arsg, Rpl3, Zeb2, Igsf9b, Snx14, Yrdc, Gpn1, Tmem38b, Zmat4, Aida, Dip2b, Slc38a6, Cplane1, Tcf25, Kcng3, Ehd1, Secisbp2l, Polr2b, Irak2, Cebpa,
Fbxl12, Med24, Erlin2, Pgs1, Stxbp4, Ptpn7, Tnrc6b, Pcmt1, Ptma, Orc3, Mia3, Gpr176, Rbm14, Zfp661, Sipa1l1, Kin, Tmem126a, Cotl1, Slc35f5, Crebrf, Atp1b3, Lima1, Zfand5, Wdr45, Extl2,
Lyset, Mboat1, Mybbp1a, Slu7, Lsm11, Gm5113, Psma2, Tma7, Mlh3, Pank1, Gigyf2, Tedc1, Celf1, Mgat1, Aldh3a2, Cpsf7, Gm20441, Troap, Lats1, Tinf2, Baz2b, Atpaf2, Sash1, Ino80b, Gpatch3,
Tti1, Zmiz2, Elavl3, Hus1, Trpm7, Ube2j1, Txndc16, Poln, Pcif1, Derpc, Gnb1, Lama1, Phc3, Nup210, Apobec1, Anapc11, Prrc2b, Alox5, Mospd1, Ythdf3, Mettl28, Fbxo32, Pgap6, Btaf1, Bcap31,
Tsr1, Ralbp1, Bri3bp, Abca5, Jak1, Ribc2, Trappc6a, Rabif, Zfp28, Kdm5b, Jmjd4, Rp9, Atxn3, Decr1, Vps11, Nmnat1, Cdip1, Arid1a, Gm5468, Dbf4, Dnajb3, Pou2f1, Vps28, Srsf1, Ogfod3,
Cdkl2, Ado, Hyi, Pfdn2, Guf1, Lrrc8d, Tsen15, Phf2, Ppp3cc, Smarcb1, Por, Tlnrd1, Ccnf, Blzf1, Tspan5, Ints2, Relch, Xndc1, Slc36a4, Ruvbl1, Brd9, Usf1, Atad2b, Rps21, Zfp644,
Cenpa, Cpsf4, Rell1, Tent4b, Arhgef2, Sumo3, Hmgn5, Prdm11, Pcx, Itprip, Smarcd1, Cep57l1, Mtcl1, Lrrcc1, Zbtb7a, Shoc2, Sufu, Slc25a29, Foxp4, Slirp, Flnb, Cd68, Armc8, Isca1, Atad2,
Tfdp2, Hyal3, Glb1l, Nos1ap, Trmt10a, Htra1, Actb, Dctn6, Sf3b1, Rgs14, Ubxn2a, Gda, Ccdc50, Adss2, Olfm1, Fam43a, Cry1, Pkd2, Ferry3, Fmr1, Tmem209, Zfp692, Abhd13, Tmed1, Bank1,
Pradc1, Ptpa, Recql, Ptpn11, BC051142, Zfx, Atg4b, Cd200r1, Lman2l, Il6ra, Sharpin, Zfp458, Ift46, Sfxn4, Nfib, Lin54, Pnp, Gla, Hsbp1, A2m, Gpr84, Rc3h2, Wdr91, Rnasek, Kdm3b,
Sec11a, Rrp36, Taf7, Fntb, Nptx2, Cyp4f13, Cds1, Snapc4, Bet1l, Nktr, Fam117b, Ccdc34, B4galnt4, Eid2b, Fam222b, Irak4, Ube3c, H2-K1, Exoc7, Parvb, Ccdc51, Nab2, Impa1, Lonrf3, Utp18,
Ddrgk1, Gtse1, Gabre, Mmab, Bub1, Polr3e, Sike1, Mybl2, Leprot, Fam3c, Pop7, Spata22, Stx7, Acsl3, Man1b1, Sdcbp, Ubr1, Adss1, Zup1, Cdc50a, Atp8b4, Ifrd2, Arnt, Cct8, Nudt21,
Pias3, Gpc4, Brca1, Pgghg, Prmt9, Kif15, Rbm22, Ipo11, Riox1, Rnf135, Lin7c, Paf1, Shmt2, Gm26938, Hdgfl2, Bola3, Phactr4, Wee1, Zrsr2, Pik3c2g, Gck, Pex13, Map2k4, Uri1, Rab13,
Fdft1, Aldh4a1, Cdk5rap2, Anapc4, Rfk, Lif, Tent5d, Insig1, Ddb1, Bag2, Gcn1, Myh9, Irf5, Scap, Trappc12, Pfdn6, Zfp110, Zfp599, Elp5, Zfas1, Golga3, Zfp27, Lck, Snrnp70, Ggt1,
Tcp11l1, Rpp40, Dnajc3, Phb2, Tmem39b, Ppp1r18, Klhl42, Med16, Plcb2, Tmc6, Spred1, Sf3a2, Polq, Dennd1b, Mre11a, Nceh1, Naa16, Sec11c, Cox18, Ralgds, Dipk1c, Gpcpd1, Gorasp1, H2ac8, C1galt1c1,
Gm6871, Il1rn, Wdr26, Rnf114, Kat2b, Ndufaf1, Gon4l, Afap1, Fau, Mgl2, Hsd17b10, Slc11a1, Tbc1d22b, Elovl4, Lhfpl6, Agpat1, Mettl3, Akr1a1, Pkm, Strip2, Kbtbd8, Chm, Rps15, Tcf7l2, Rwdd2a,
Zfp524, Cep350, Helz2, Eif4g3, Dnttip2, Tank, Gart, Ifngr2, Fam120c, AA474408, Uqcc1, Usp19, Acer3, Spc25, R3hcc1l, Atp5f1e, Zfp622, Zfp143, Gatad2a, Anln, Deaf1, Poglut1, Camkk2, Dsn1, Itpripl2,
Dok2, Prorp, Zfp407, Adap1, Shmt1, Ap2m1, Tle1, Cadm1, Ncam1, Sri, Rsbn1l, Psmb7, Xrcc5, Rpia, Gm26920, S100pbp, Srsf2, Acad11, Hps5, Dock6, Stkld1, Farp2, Nde1, Fam114a2, Ccnt2,
Hmox1, Cby1, Lrp8, Pafah2, Ppp1ca, Cyp20a1, Ung, Srsf5, Dcaf8, Igfbp4, Zfp276, Plag1, Eif2ak3, Atp13a1, Twnk, Tmem70, Tmem35b, Fhip1b, Cnnm3, Palb2, Bub3, Ice2, Atp6ap1, Thumpd3, Jmjd6,
Cstf2, Sipa1, Mtmr10, Ift20, Git1, Rps14, Nup205, Xpot, Ganab, Mvk, Rab33b, Slc7a11, Qtrt2, Alas1, Edrf1, Tm9sf1, Ube2g2, Met, Pcsk6, Xylt2, Anapc1, Marchf6, Mrps23, Erlin1, Rexo1,
Ost4, Golgb1, Ercc6l, Rap1a, 1810062G17Rik, Smyd2, Ccdc47, Dapp1, Mrm1, Sec14l2, Eya3, Tarbp2, Glrx, Ghitm, Ccn1, Xpo4, Wipf2, Fam221a, Ube2c, Mrpl43, Mis12, Golga2, Lrrc8a, Rnf146, Memo1,
Csrp1, Ncaph, Txnl1, Epha2, Stxbp5, Mgst2, Hspa5, Rsph3a, Tox4, Popdc3, Llph, Sowahc, Itsn2, Gpkow, Tspan9, Spc24, Cln6, Cnot8, Uspl1, Exosc1, Chd8, Ssr1, Pex10, Cfap210, Pin1,
Aacs, Smyd3, Ubn1, Tmtc4, Entpd6, Coa7, Rad51c, Cyp51, Gins4, Ccsap, Stk38l, Ramac, Lyn, Dzank1, Nasp, A330017A19Rik, Ralgapa2, Zfp398, Hs2st1, Pak2, Sypl1, Med15, Tor1a, Zmynd8, Trim8,
Cdk4, Gemin2, Pcna, Serbp1, Slc30a5, Pde7a, Shisa5, Fam227a, Mob4, Tro, Rnf5, Zfp799, P2rx1, Pced1a, Gsn, Fos, Mroh8, Zfp426, Prdm2, Lin9, Mettl27, Stard9, Tpx2, Tsr3, Xrn2,
Ppp4r3b, Tmem266, Plpp5, Jagn1, Lst1, Slc10a3, Lrrfip2, Mcrs1, Foxo3, Smc1b, Lclat1, Hs6st1, Pmf1, Tbc1d13, Phf8, Telo2, Prpf8, Aff4, Rufy3, Ldb1, Gm10521, Slc37a3, Nsmce3, Sepsecs, Lrrc27,
Rplp0, Ecm1, Park7, Ppp1r11, Sh3gl1, Ckb, Selenoo, Hdhd5, Arl11, Capza1, Ap1ar, Hoxa1, Ankrd12, Rhoh, Mrgpra6, Tyw2, Pikfyve, Arhgap11a, Rmdn1, Nanp, Sptbn1, Sppl3, Phf23, Edc4, Rbpj,
Josd1, Tmem143, Ophn1, Rab11fip2, Slc25a38, Sycp3, Ccdc158, Anks1, Cetn3, Cdc37, Zfp281, Scml2, Stx16, Map3k4, Togaram1, Arl1, Grap, Slc6a8, Numbl, Sirt1, Bicd2, M6pr, Cstf3, Bhlhe41, Ak9,
Rb1cc1, Wdr74, Ticrr, Gm29427, Snx19, Uso1, Rsf1, Htra2, Shq1, Tpm3, Trim23, Eef1akmt3, Tubd1, Ap3m1, Trnau1ap, Scrib, Pik3c2a, Fgd2, Sec22b, Pdcd6, Gm20532, Dpy30, Gtpbp4, Gm28308, Zfp568,
Rpain, Ddt, Zng1, Mtus2, Polr2l, U2af2, Or9a7, Elac2, Setd1a, Bmf, Nr2c2ap, Gpr141, Ribc1, Keap1, Mtmr14, Tatdn2, Cks1b, Pou5f1, Zfp384, Abce1, Rufy1, Cybc1, Homer1, Msmo1, Slc25a5,
Scamp3, Ptprc, Fancf, Cstf1, Ncor2, Rpl22, Zfp953, Foxc1, Ibtk, Kansl3, Nbr1, Tmem175, Cnpy1, Akt1s1, Cdc42bpa, Tmem245, Clstn2, Zbtb8os, Zc2hc1a, Tmem42, Ets1, Ctnnb1, Riox2, Plbd2, Sidt2,
Dtl, Ttc21a, Cnep1r1, Gsto2, Dnajb2, Hgsnat, Wls, Sat1, Dhx33, Yeats2, Zkscan5, Gpr137b, Manba, Hdac5, Poli, Ttc39c, Ipo7, Gpn3, Ptbp2, Alcam, Higd1a, Elane, Map2k2, Sfrp2, Ormdl2,
Rest, Impdh2, Nup88, Aifm1, Grwd1, Zfp414, Ppat, Bloc1s4, Cyb5d1, Gemin5, Prdm5, Srsf9, Vars1, Nelfb, Arl5b, Sec61a1, Spag16, Fam98c, Wdr1, Stmn1, H2bc9, Arglu1, Rfx1, Ptges3, Zfp566,
Ranbp6, Taf10, Osbpl8, Tubgcp2, Gemin4, Pds5b, Ldlrap1, Kdm7a, Slc72a1, Srr, Nsfl1c, Arf3, Ankhd1, Rela, Nip7, Rnf13, Zfp90, Rpp25l, Abcf1, Babam1, Letm1, H3c1, Fam120b, Qpctl, Eral1,
Crem, Cdan1, Slc23a2, Mthfr, Nfrkb, Polr1g, Pdcd5, Vamp1, Ndufb3, Cct3, Ralgapb, Apbb3, Arhgap31, Ttll12, Ascc3, Amdhd2, Kctd13, Gdi2, Mindy2, Lrrc63, Nek6, Exoc2, Tomm40l, Cox7b, Sec13,
Megf9, Isoc2b, Tamm41, Zfp62, Mrpl46, Asxl2, Hltf, Npm3, Smim12, Dnm2, Sf3b2, Pdlim7, Pik3ca, Fnta, Pold3, Nisch, Mospd3, Tmem87b, Cnot1, Airim, Dnajc11, 5730507C01Rik, Tbc1d5, Dennd11, Mtrr,
Zyg11b, Ubac1, Sfxn2, Fam117a, Necap2, Cbr1, Polg2, Trip11, Tmem156, Mtmr6, Actn3, Utp6, Hspe1, Atxn7l2, Ric1, Maskbp3, Tlcd2, Ntng2, Styx, Gm21985, Rarb, Uba7, Prpf40a, Ncoa1, Ssbp4,
Donson, Nek9, Hnrnpa1, Cebpe, Trim59, Kti12, Hist1h2ap, Apool, Vamp3, Snx2, Nus1, Atg3, Rassf3, Pgm3, Abhd17c, Zcchc7, Klhl17, Fam91a1, Twf2, Zmym4, Sumo2, Slc12a2, Igf1r, Gng12, Anapc10,
Sar1a, Marveld1, 4931422A03Rik, Foxp2, Pxmp4, Ywhaz, Zyx, Egln1, Pus7, Lgr4, Brat1, Tfe3, Exoc1, Laptm4a, Cdk2, Mrtfa, Nek11, Nmi, Gm10190, Cops7b, Cnnm2, Sell, Mitd1, Nsun3, Rps10,
Hgf, Lrrc42, Cers6, Rreb1, Sbf1, Klf13, Cx3cr1, Gak, Dgkq, Fchsd1, Zfp61, Kdm1a, Vps53, Rps18, Dus2, Plekhg2, Rpl13, Ninl, Parvg, Pabpc4, Hadhb, Zbtb22, Pip4k2a, Vcpkmt, Polr1c,
Aurka, Camk1d, Atad3a, Synpo, Cox6c, Uhrf2, Paxip1, Cep164, Polr1a, Slc30a4, Rusf1, Diablo, Txnrd1, Fibp, Vps50, Ctsd, Cyct, Uba2, Timcc, Madd, Mfap1b, 4933424G06Rik, Fbxo21, Ybx1, Nans,
Polh, Kif22, Cog8, Cisd2, Snrk, Dr1, Mrpl27, Cltc, Acaa1a
